# 3-Hydroxyflavone

Organism: Homo sapiens
Source: DSigDB
Evidence: ChEMBL activity

Targets (1):
- KDM4E (lysine demethylase 4E): Potency 25118.9 nM
